Organism: Homo sapiens
Source: Probes & Drugs

Targets (102):
- ABL1 (ABL proto-oncogene 1, non-receptor tyrosine kinase): biochemical pActivity 8.21
- ACVR1 (activin A receptor type 1): biochemical pActivity 6.4
- ALK (ALK receptor tyrosine kinase): biochemical pActivity 6.57
- AURKA (aurora kinase A): inhibitor, modulator; biochemical pActivity 6.92
- AURKB (aurora kinase B): inhibitor, modulator; biochemical pActivity 8.15
- AURKC (aurora kinase C): inhibitor, modulator; biochemical pActivity 9.0
- AXL (AXL receptor tyrosine kinase): biochemical pActivity 8.8
- BLK (BLK proto-oncogene, Src family tyrosine kinase): biochemical pActivity 8.6
- BRSK1 (BR serine/threonine kinase 1): biochemical pActivity 5.8
- BTK (Bruton tyrosine kinase): biochemical pActivity 7.6
- CAMK1 (calcium/calmodulin dependent protein kinase I): biochemical pActivity 6.0
- CAMK1D (calcium/calmodulin dependent protein kinase ID): biochemical pActivity 6.0
- CAMK2B (calcium/calmodulin dependent protein kinase II beta): biochemical pActivity 5.2
- CAMK2D (calcium/calmodulin dependent protein kinase II delta): biochemical pActivity 5.5
- CAMK2G (calcium/calmodulin dependent protein kinase II gamma): biochemical pActivity 5.3
- CDK8 (cyclin dependent kinase 8): biochemical pActivity 6.8
- CHEK2 (checkpoint kinase 2): biochemical pActivity 7.1
- CLK4 (CDC like kinase 4): biochemical pActivity 6.0
- CSF1R (colony stimulating factor 1 receptor): inhibitor; biochemical pActivity 8.52
- CSNK1D (casein kinase 1 delta): biochemical pActivity 5.9
- CSNK1G1 (casein kinase 1 gamma 1): biochemical pActivity 5.8
- CSNK1G2 (casein kinase 1 gamma 2): biochemical pActivity 5.7
- EGFR (epidermal growth factor receptor): biochemical pActivity 6.3
- EPHA2 (EPH receptor A2): biochemical pActivity 7.2
- ERBB2 (erb-b2 receptor tyrosine kinase 2): biochemical pActivity 6.3
- ERBB4 (erb-b2 receptor tyrosine kinase 4): biochemical pActivity 6.7
- FER (FER tyrosine kinase): biochemical pActivity 7.3
- FGFR1 (fibroblast growth factor receptor 1): biochemical pActivity 6.96
- FGFR3 (fibroblast growth factor receptor 3): biochemical pActivity 7.4
- FLT1 (fms related receptor tyrosine kinase 1): inhibitor; biochemical pActivity 9.0
- FLT3 (fms related receptor tyrosine kinase 3): inhibitor; biochemical pActivity 9.0
- FLT4 (fms related receptor tyrosine kinase 4): inhibitor; biochemical pActivity 7.37
- FRK (fyn related Src family tyrosine kinase): biochemical pActivity 8.7
- FYN (FYN proto-oncogene, Src family tyrosine kinase): biochemical pActivity 7.08
- HIPK2 (homeodomain interacting protein kinase 2): biochemical pActivity 6.8
- HIPK4 (homeodomain interacting protein kinase 4): biochemical pActivity 7.7
- IGF1R (insulin like growth factor 1 receptor): biochemical pActivity 6.48
- IKBKE (inhibitor of nuclear factor kappa B kinase subunit epsilon): biochemical pActivity 7.6
- INSR (insulin receptor): biochemical pActivity 7.0
- IRAK1 (interleukin 1 receptor associated kinase 1): biochemical pActivity 5.4
- IRAK4 (interleukin 1 receptor associated kinase 4): biochemical pActivity 5.2
- ITK (IL2 inducible T cell kinase): biochemical pActivity 7.9
- JAK2 (Janus kinase 2): biochemical pActivity 5.8
- KCNH2 (potassium voltage-gated channel subfamily H member 2): biochemical pActivity 6.0
- KDR (kinase insert domain receptor): inhibitor; biochemical pActivity 8.7; cellular pActivity 8.52
- KIT (KIT proto-oncogene, receptor tyrosine kinase): inhibitor; biochemical pActivity 7.7
- LCK (LCK proto-oncogene, Src family tyrosine kinase): biochemical pActivity 8.61
- LIMK1 (LIM domain kinase 1): biochemical pActivity 5.7
- LRRK2 (leucine rich repeat kinase 2): biochemical pActivity 7.6
- LTK (leukocyte receptor tyrosine kinase): biochemical pActivity 7.4
- LYN (LYN proto-oncogene, Src family tyrosine kinase): biochemical pActivity 8.7
- MAP2K1 (mitogen-activated protein kinase kinase 1): biochemical pActivity 7.0
- MAP2K2 (mitogen-activated protein kinase kinase 2): biochemical pActivity 6.9
- MAP3K20 (mitogen-activated protein kinase kinase kinase 20): biochemical pActivity 6.3
- MAP4K2 (mitogen-activated protein kinase kinase kinase kinase 2): biochemical pActivity 8.1
- MAP4K4 (mitogen-activated protein kinase kinase kinase kinase 4): biochemical pActivity 7.3
- MAPK13 (mitogen-activated protein kinase 13): biochemical pActivity 5.3
- MAPK14 (mitogen-activated protein kinase 14): biochemical pActivity 5.9
- MARK2 (microtubule affinity regulating kinase 2): biochemical pActivity 6.6
- MARK3 (microtubule affinity regulating kinase 3): biochemical pActivity 6.5
- MATK (megakaryocyte-associated tyrosine kinase): biochemical pActivity 7.4
- MELK (maternal embryonic leucine zipper kinase): biochemical pActivity 6.6
- MET (MET proto-oncogene, receptor tyrosine kinase): biochemical pActivity 8.4
- MINK1 (misshapen like kinase 1): biochemical pActivity 7.3
- MKNK2 (MAPK interacting serine/threonine kinase 2): biochemical pActivity 6.7
- MST1R (macrophage stimulating 1 receptor): biochemical pActivity 8.0
- NEK2 (NIMA related kinase 2): biochemical pActivity 7.9
- NEK4 (NIMA related kinase 4): biochemical pActivity 6.7
- NTRK1 (neurotrophic receptor tyrosine kinase 1): biochemical pActivity 7.2
- NTRK2 (neurotrophic receptor tyrosine kinase 2): biochemical pActivity 8.0
- NTRK3 (neurotrophic receptor tyrosine kinase 3): biochemical pActivity 8.2
- PAK1 (p21 (RAC1) activated kinase 1): biochemical pActivity 5.9
- PDGFRA (platelet derived growth factor receptor alpha): inhibitor; biochemical pActivity 7.96
- PDGFRB (platelet derived growth factor receptor beta): inhibitor; biochemical pActivity 7.89
- PDPK1 (3-phosphoinositide dependent protein kinase 1): biochemical pActivity 6.1
- PKN2 (protein kinase N2): biochemical pActivity 5.6
- PLK4 (polo like kinase 4): biochemical pActivity 8.0
- PRKAA1 (protein kinase AMP-activated catalytic subunit alpha 1): biochemical pActivity 5.7
- PRKCD (protein kinase C delta): biochemical pActivity 5.2
- PRKCI (protein kinase C iota): biochemical pActivity 5.5
- PRKD2 (protein kinase D2): biochemical pActivity 6.3
- PRKD3 (protein kinase D3): biochemical pActivity 5.7
- PTK2 (protein tyrosine kinase 2): biochemical pActivity 6.9
- PTK2B (protein tyrosine kinase 2 beta): biochemical pActivity 5.9
- RET (ret proto-oncogene): biochemical pActivity 8.38
- ROCK1 (Rho associated coiled-coil containing protein kinase 1): biochemical pActivity 6.57
- ROCK2 (Rho associated coiled-coil containing protein kinase 2): biochemical pActivity 7.5
- ROS1 (ROS proto-oncogene 1, receptor tyrosine kinase): biochemical pActivity 8.3
- RPS6KA3 (ribosomal protein S6 kinase A3): biochemical pActivity 6.2
- RPS6KA5 (ribosomal protein S6 kinase A5): biochemical pActivity 6.0
- RPS6KB1 (ribosomal protein S6 kinase B1): biochemical pActivity 7.0
- SGK2 (serum/glucocorticoid regulated kinase 2): biochemical pActivity 5.6
- SLK (STE20 like kinase): biochemical pActivity 8.1
- SRC (SRC proto-oncogene, non-receptor tyrosine kinase): biochemical pActivity 7.5
- SRMS (src-related kinase lacking C-terminal regulatory tyrosine and N-terminal myristylation sites): biochemical pActivity 7.6
- STK17A (serine/threonine kinase 17a): biochemical pActivity 6.1
- STK3 (serine/threonine kinase 3): biochemical pActivity 7.8
- SYK (spleen associated tyrosine kinase): biochemical pActivity 7.3
- TAOK1 (TAO kinase 1): biochemical pActivity 6.2
- TNK2 (tyrosine kinase non receptor 2): biochemical pActivity 8.1
- TYK2 (tyrosine kinase 2): biochemical pActivity 6.1
- TYRO3 (TYRO3 protein tyrosine kinase): biochemical pActivity 7.2

Compound: ILORASERTIB
